androgen biosynthetic process
Homo sapiens, Harmonizome dataset GO Biological Process Annotations 2023

The chemical reactions and pathways resulting in the formation of androgens, C19 steroid hormones that can stimulate the development of male sexual characteristics. (Gene Ontology, GO_0006702)

Link: http://amigo.geneontology.org/amigo/term/GO_0006702
Set type: biological process
Association: gene-biological process associations from curated gene annotations
Measurement: association by literature curation

Genes (9):
- CYP17A1 (cytochrome P450 family 17 subfamily A member 1)
- SRD5A3 (steroid 5 alpha-reductase 3)
- HSD17B6 (hydroxysteroid 17-beta dehydrogenase 6)
- SRD5A2 (steroid 5 alpha-reductase 2)
- MED1 (mediator complex subunit 1)
- SRD5A1 (steroid 5 alpha-reductase 1)
- HSD17B3 (hydroxysteroid 17-beta dehydrogenase 3)
- HSD3B2 (hydroxy-delta-5-steroid dehydrogenase, 3 beta- and steroid delta-isomerase 2)
- HSD3B1 (hydroxy-delta-5-steroid dehydrogenase, 3 beta- and steroid delta-isomerase 1)
